Gucd1
Mus musculus, miEAA, NPInter mature

microRNAs (5):
mmu-miR-204-5p, mmu-miR-211-5p, mmu-miR-7061-3p, mmu-miR-7670-3p, mmu-miR-188-3p
